Organism: Mus musculus
Source: Gene Ontology annotations
Aspect: biological process
Evidence codes: IEA electronic annotation; IMP mutant phenotype; ISO sequence orthology; ISS sequence or structural similarity

Genes annotated directly (5):
- Pparg (peroxisome proliferator activated receptor gamma): acts upstream of, ISO
- Clec12b (C-type lectin domain family 12, member B): involved in, ISS; ISO
- Ptprt (protein tyrosine phosphatase receptor type T): involved in, IEA; ISO
- Ggnbp2 (gametogenetin binding protein 2): acts upstream of or within, IMP (has input PR:000049779; has output PR:000045779) PMID:26764350
- Sh2b3 (SH2B adaptor protein 3): involved in, IMP (part of thrombopoietin-mediated signaling pathway) PMID:15337790; IEA

Further genes annotated to more specific terms (27):
- Adipor1 (adiponectin receptor 1)
- Ift54 (intraflagellar transport 54)
- Ptprc (protein tyrosine phosphatase receptor type C)
- Parp14 (poly (ADP-ribose) polymerase family, member 14)
- Ptprd (protein tyrosine phosphatase receptor type D)
- Socs2 (suppressor of cytokine signaling 2)
- Neurod1 (neurogenic differentiation 1)
- Socs1 (suppressor of cytokine signaling 1)
- Pias1 (protein inhibitor of activated STAT 1)
- Cish (cytokine inducible SH2-containing protein)
- Sac3d1 (SAC3 domain containing 1)
- Cav1 (caveolin 1, caveolae protein)
- Pias2 (protein inhibitor of activated STAT 2)
- Bcl3 (B cell leukemia/lymphoma 3)
- Pias3 (protein inhibitor of activated STAT 3)
- Tbx1 (T-box 1)
- Socs3 (suppressor of cytokine signaling 3)
- Hmga2 (high mobility group AT-hook 2)
- Pibf1 (progesterone immunomodulatory binding factor 1)
- Vhl (von Hippel-Lindau tumor suppressor)
- Hgs (HGF-regulated tyrosine kinase substrate)
- Gbp7 (guanylate binding protein 7)
- Ptpn2 (protein tyrosine phosphatase, non-receptor type 2)
- Nf2 (neurofibromin 2)
- Leprot (leptin receptor overlapping transcript)
- Pias4 (protein inhibitor of activated STAT 4)
- Dab1 (disabled 1)

GO term: negative regulation of receptor signaling pathway via STAT
Any process that stops, prevents or reduces the frequency, rate or extent of receptor signaling via STAT.
Identifier: GO:1904893
Synonyms: down regulation of kinase activated-STAT cascade; down regulation of kinase-STAT cascade; down regulation of STAT cascade; down regulation of STAT signalling pathway; down-regulation of kinase activated-STAT cascade; down-regulation of kinase-STAT cascade
Parent terms: is a negative regulation of signal transduction; is a regulation of receptor signaling pathway via STAT
Regulates: negatively regulates cell surface receptor signaling pathway via STAT
Child terms with annotated genes: negative regulation of receptor signaling pathway via JAK-STAT (29)
